# chitin synthase activity

Organism: Candida albicans SC5314
Source: Gene Ontology annotations
Aspect: molecular function
Evidence codes: IBA biological aspect of ancestor; IDA direct assay; IEA electronic annotation; IGI genetic interaction; IMP mutant phenotype; ISS sequence or structural similarity

Catalysis of the reaction: UDP-N-acetyl-D-glucosamine + [->4)-N-acetyl-beta-D-glucosaminyl-(1-](n) = UDP + [->4)-N-acetyl-beta-D-glucosaminyl-(1-](n+1).

Genes annotated directly (4):
- CHS2 (chitin synthase I): enables, IMP PMID:8016141; IMP PMID:14516767; IMP PMID:9493376; ISS PMID:1560778; 1 more
- CHS3 (chitin synthase): enables, IMP PMID:7479842; IMP PMID:9493376; IMP PMID:8636047; ISS PMID:8246889; 1 more
- CHS8 (Chs8p): enables, IMP PMID:14516767; IEA; ISS PMID:14516767; IBA
- CHS1 (chitin synthase): enables, IGI with SGD:S000005136 PMID:2140148; IGI with SGD:S000000242 PMID:7582026; IGI with CGD:CAL0006466, CGD:CAL0004026 PMID:8636047; IMP PMID:11251855; 2 more

Identifier: GO:0004100
Parent terms: is a acetylglucosaminyltransferase activity
